# glycine catabolic process

Organism: Escherichia coli K-12
Source: Gene Ontology annotations
Aspect: biological process
Evidence codes: IEA electronic annotation; IMP mutant phenotype

The chemical reactions and pathways resulting in the breakdown of glycine.

Genes annotated directly (3):
- gcvP (glycine decarboxylase): involved in, IEA
- gcvT (aminomethyltransferase): involved in, IEA
- glyA (serine hydroxymethyltransferase): acts upstream of or within, IMP PMID:764875

Further genes annotated to more specific terms (2):
- gcvH (glycine cleavage system H protein)
- lpd (lipoamide dehydrogenase)

Identifier: GO:0006546
Synonyms: glycine breakdown; glycine catabolism; glycine degradation
Parent terms: is a glycine metabolic process; is a amino acid catabolic process; is a proteinogenic amino acid catabolic process
Child terms with annotated genes: glycine decarboxylation via glycine cleavage system (4)
